Organism: Mus musculus
Source: miEAA, MNDR mature

microRNAs (55):
- mmu-let-7i-3p
- mmu-miR-101a-3p
- mmu-miR-106b-3p
- mmu-miR-10a-5p
- mmu-miR-125b-2-3p
- mmu-miR-129-5p
- mmu-miR-130b-5p
- mmu-miR-135a-1-3p
- mmu-miR-135b-5p
- mmu-miR-136-5p
- mmu-miR-154-3p
- mmu-miR-155-5p
- mmu-miR-15a-3p
- mmu-miR-181a-1-3p
- mmu-miR-181a-5p
- mmu-miR-193a-5p
- mmu-miR-194-5p
- mmu-miR-195a-5p
- mmu-miR-203-3p
- mmu-miR-206-3p
- mmu-miR-217-5p
- mmu-miR-24-3p
- mmu-miR-26b-3p
- mmu-miR-26b-5p
- mmu-miR-27a-3p
- mmu-miR-27a-5p
- mmu-miR-27b-5p
- mmu-miR-297b-5p
- mmu-miR-300-5p
- mmu-miR-30a-3p
- mmu-miR-30e-3p
- mmu-miR-30e-5p
- mmu-miR-320-3p
- mmu-miR-322-5p
- mmu-miR-33-3p
- mmu-miR-330-3p
- mmu-miR-331-3p
- mmu-miR-339-5p
- mmu-miR-376b-5p
- mmu-miR-381-3p
- mmu-miR-409-3p
- mmu-miR-409-5p
- mmu-miR-449a-5p
- mmu-miR-455-3p
- mmu-miR-488-5p
- mmu-miR-501-3p
- mmu-miR-542-5p
- mmu-miR-574-3p
- mmu-miR-598-3p
- mmu-miR-668-3p
- mmu-miR-672-5p
- mmu-miR-690
- mmu-miR-704
- mmu-miR-879-5p
- mmu-miR-93-3p

microRNA set: Encephalomyelitis, Venezuelan Equine
